GO term: left-handed Z-RNA immune receptor activity
Species: Homo sapiens
Database: Gene Ontology annotations
Description: Combining with a left-handed Z-RNA and transmitting the signal to initiate an innate immune response. Z-RNA is a left-handed double-helical conformation of RNA in which the phosphate backbone zigzags.
Identifier: GO:7770073
Synonyms: Z-RNA immune receptor activity
Parent terms: is a double-stranded RNA immune receptor activity
Aspect: molecular function
Evidence codes: ISS sequence or structural similarity

Genes annotated directly (1):
- ZBP1 (Z-DNA binding protein 1): enables, ISS
